RK-682
Homo sapiens, Probes & Drugs

Targets (5):
- CDC25B (cell division cycle 25B): biochemical pActivity 5.48
- DUSP3 (dual specificity phosphatase 3): biochemical pActivity 4.94
- HPSE (heparanase): biochemical pActivity 4.77
- PTPN1 (protein tyrosine phosphatase non-receptor type 1): biochemical pActivity 5.35
- PTPN2 (protein tyrosine phosphatase non-receptor type 2): biochemical pActivity 5.29
